Set: abnormality of oral mucosa
Species: Homo sapiens
Database: Harmonizome dataset HPO Gene-Disease Associations
Description: Abnormality of the oral mucosa. (Human Phenotype Ontology, HP_0011830)
Link: http://compbio.charite.de/hpoweb/showterm?id=HP:0011830
Set type: phenotype
Association: gene-phenotype associations by mapping disease genes to disease phenotypes
Measurement: association by data aggregation

Genes (142):
- ABCA5 (ATP binding cassette subfamily A member 5)
- ABCC9 (ATP binding cassette subfamily C member 9)
- ACVRL1 (activin A receptor like type 1)
- ADAMTS2 (ADAM metallopeptidase with thrombospondin type 1 motif 2)
- AGA (aspartylglucosaminidase)
- AKT1 (AKT serine/threonine kinase 1)
- ALMS1 (ALMS1 centrosome and basal body associated protein)
- ANTXR2 (ANTXR cell adhesion molecule 2)
- AP3B1 (adaptor related protein complex 3 subunit beta 1)
- B3GALT6 (beta-1,3-galactosyltransferase 6)
- B4GALT7 (beta-1,4-galactosyltransferase 7)
- BAZ1B (bromodomain adjacent to zinc finger domain 1B)
- CAT (catalase)
- CCBE1 (collagen and calcium binding EGF domains 1)
- CD40LG (CD40 ligand)
- CD96 (CD96 molecule)
- CLIP2 (CAP-Gly domain containing linker protein 2)
- COL17A1 (collagen type XVII alpha 1 chain)
- COL3A1 (collagen type III alpha 1 chain)
- CTC1 (CST telomere replication complex component 1)
- CTSC (cathepsin C)
- CYBA (cytochrome b-245 alpha chain)
- CYBB (cytochrome b-245 beta chain)
- DCLRE1C (DNA cross-link repair 1C)
- DHCR24 (24-dehydrocholesterol reductase)
- DHCR7 (7-dehydrocholesterol reductase)
- DKC1 (dyskerin pseudouridine synthase 1)
- EDA (ectodysplasin A)
- EDAR (ectodysplasin A receptor)
- EDARADD (EDAR associated via death domain)
- ELANE (elastase, neutrophil expressed)
- ELN (elastin)
- ENG (endoglin)
- F10 (coagulation factor X)
- F2 (coagulation factor II, thrombin)
- FAM20A (FAM20A golgi associated secretory pathway pseudokinase)
- FAM20C (FAM20C golgi associated secretory pathway kinase)
- FAT4 (FAT atypical cadherin 4)
- FERMT1 (FERM domain containing kindlin 1)
- FGA (fibrinogen alpha chain)
- FGB (fibrinogen beta chain)
- FGF3 (fibroblast growth factor 3)
- FGFR2 (fibroblast growth factor receptor 2)
- FGG (fibrinogen gamma chain)
- GBA1 (glucosylceramidase beta 1)
- GJB2 (gap junction protein beta 2)
- GLB1 (galactosidase beta 1)
- GNAQ (G protein subunit alpha q)
- GP1BA (glycoprotein Ib platelet subunit alpha)
- GTF2I (general transcription factor IIi)
- GTF2IRD1 (GTF2I repeat domain containing 1)
- HPS1 (HPS1 biogenesis of lysosomal organelles complex 3 subunit 1)
- IDUA (alpha-L-iduronidase)
- IL1RN (interleukin 1 receptor antagonist)
- INSR (insulin receptor)
- ITGA2B (integrin subunit alpha 2b)
- ITGB2 (integrin subunit beta 2)
- ITGB3 (integrin subunit beta 3)
- ITGB4 (integrin subunit beta 4)
- ITK (IL2 inducible T cell kinase)
- JAK2 (Janus kinase 2)
- KLLN (killin, p53 regulated DNA replication inhibitor)
- KRT16 (keratin 16)
- KRT4 (keratin 4)
- LAMA3 (laminin subunit alpha 3)
- LAMB3 (laminin subunit beta 3)
- LAMC2 (laminin subunit gamma 2)
- LBR (lamin B receptor)
- LIMK1 (LIM domain kinase 1)
- LMBRD1 (LMBR1 domain containing 1)
- LYST (lysosomal trafficking regulator)
- MAN2B1 (mannosidase alpha class 2B member 1)
- MGAT2 (alpha-1,6-mannosyl-glycoprotein 2-beta-N-acetylglucosaminyltransferase)
- MMP14 (matrix metallopeptidase 14)
- MMP2 (matrix metallopeptidase 2)
- MPL (MPL proto-oncogene, thrombopoietin receptor)
- MT-CO1 (mitochondrially encoded cytochrome c oxidase I)
- MT-CO2 (mitochondrially encoded cytochrome c oxidase II)
- MT-CO3 (mitochondrially encoded cytochrome c oxidase III)
- MT-ND1 (mitochondrially encoded NADH dehydrogenase 1)
- MT-ND4 (mitochondrially encoded NADH dehydrogenase 4)
- MT-ND5 (mitochondrially encoded NADH dehydrogenase 5)
- MT-ND6 (mitochondrially encoded NADH dehydrogenase 6)
- MT-TF (mitochondrially encoded tRNA phenylalanine)
- MT-TH (mitochondrially encoded tRNA histidine)
- MT-TL1 (mitochondrially encoded tRNA leucine 1 (UUA/G))
- MT-TQ (mitochondrially encoded tRNA glutamine)
- MT-TS1 (mitochondrially encoded tRNA serine 1 (UCN))
- MT-TS2 (mitochondrially encoded tRNA serine 2 (AGU/C))
- MT-TW (mitochondrially encoded tRNA tryptophan)
- MYD88 (MYD88 innate immune signal transduction adaptor)
- NAGA (alpha-N-acetylgalactosaminidase)
- NCF1 (neutrophil cytosolic factor 1)
- NCF2 (neutrophil cytosolic factor 2)
- NCF4 (neutrophil cytosolic factor 4)
- NFIX (nuclear factor I X)
- NLRP12 (NLR family pyrin domain containing 12)
- NLRP3 (NLR family pyrin domain containing 3)
- NOP10 (NOP10 ribonucleoprotein)
- NOTCH2 (notch receptor 2)
- NOTCH3 (notch receptor 3)
- OCRL (OCRL inositol polyphosphate-5-phosphatase)
- ORAI1 (ORAI calcium release-activated calcium modulator 1)
- PDGFRB (platelet derived growth factor receptor beta)
- PIGA (phosphatidylinositol glycan anchor biosynthesis class A)
- PIK3CA (phosphatidylinositol-4,5-bisphosphate 3-kinase catalytic subunit alpha)
- PLG (plasminogen)
- PRKAR1A (protein kinase cAMP-dependent type I regulatory subunit alpha)
- PTEN (phosphatase and tensin homolog)
- RFC2 (replication factor C subunit 2)
- RIN2 (Ras and Rab interactor 2)
- RMRP (RNA component of mitochondrial RNA processing endoribonuclease)
- ROR2 (ROR family WNT receptor 2)
- SAMD9 (sterile alpha motif domain containing 9)
- SC5D (sterol-C5-desaturase)
- SCARB2 (scavenger receptor class B member 2)
- SDHB (succinate dehydrogenase complex iron sulfur subunit B)
- SDHC (succinate dehydrogenase complex subunit C)
- SDHD (succinate dehydrogenase complex subunit D)
- SH3PXD2B (SH3 and PX domains 2B)
- SLC17A5 (solute carrier family 17 member 5)
- SLC35C1 (solute carrier family 35 member C1)
- SLC37A4 (solute carrier family 37 member 4)
- SLC46A1 (solute carrier family 46 member 1)
- SLC6A19 (solute carrier family 6 member 19)
- SOS1 (SOS Ras/Rac guanine nucleotide exchange factor 1)
- STAT3 (signal transducer and activator of transcription 3)
- STK11 (serine/threonine kinase 11)
- TBL2 (transducin beta like 2)
- TERC (telomerase RNA component)
- TET2 (tet methylcytosine dioxygenase 2)
- TINF2 (TERF1 interacting nuclear factor 2)
- TMCO1 (transmembrane and coiled-coil domains 1)
- TNXB (tenascin XB)
- TRAF6 (TNF receptor associated factor 6)
- TSC1 (TSC complex subunit 1)
- TSC2 (TSC complex subunit 2)
- UBB (ubiquitin B)
- VPS13B (vacuolar protein sorting 13 homolog B)
- WAS (WASP actin nucleation promoting factor)
- WIPF1 (WAS/WASL interacting protein family member 1)
- WNT5A (Wnt family member 5A)
